Phenotype: absent sesamoid bone of gastrocnemius
Species: Mus musculus
Database: Mouse Genome Informatics, Mammalian Phenotype annotations of single-gene genotypes
Description: missing the small sesamoid bones situated behind the condyles of the femur
Identifier: MP:0030859
Synonyms: absent fabella; absent fabellae; absent medial sesamoid bone of the knee
Parent terms: is a abnormal sesamoid bone of gastrocnemius morphology

Genes whose perturbation gives this phenotype (3):
- Fstl1 (follistatin-like 1): Fstl1<tm1.2Mvdh>/Fstl1<tm1.2Mvdh> PMID:21826198
- Pitx1 (paired-like homeodomain transcription factor 1): Pitx1<tm1Jdr>/Pitx1<tm1Jdr> PMID:10101115
- Foxc1 (forkhead box C1): Foxc1<ch>/Foxc1<ch>
